GO term: transcription initiation at RNA polymerase II promoter
Species: Candida dubliniensis CD36
Database: Gene Ontology annotations
Description: A transcription initiation process that takes place at a RNA polymerase II gene promoter. Messenger RNAs (mRNA) genes, as well as some non-coding RNAs, are transcribed by RNA polymerase II.
Identifier: GO:0006367
Synonyms: transcription initiation from Pol II promoter; transcription initiation from RNA polymerase II promoter
Parent terms: is a DNA-templated transcription initiation; part of transcription by RNA polymerase II
Child terms with annotated genes: transcription initiation-coupled chromatin remodeling (2)
Aspect: biological process
Evidence codes: IEA electronic annotation

Genes annotated directly: acts upstream of or within, IEA (17):
- CD36_01460 (DNA-directed RNA polymerase II subunit RPB2)
- CD36_06280 (TFIIH complex serine/threonine-protein kinase subunit)
- CD36_09520 (transcription factor TFIIE subunit)
- CD36_12000 (DNA-directed RNA polymerase core subunit)
- CD36_16350 (TFIIH/NER complex subunit)
- CD36_17100 (TATA-binding protein-associated factor TAF7)
- CD36_30910 (TFIIH/NER complex subunit)
- CD36_42900 (DNA-directed RNA polymerase core subunit)
- CD36_43750 (TFIIH/NER complex subunit)
- CD36_83920 (uncharacterized protein)
- MED19 (Med19p)
- RPB11 (DNA-directed RNA polymerase II core subunit)
- RPO21 (DNA-directed RNA polymerase II subunit RPB1)
- SUA71 (transcription factor TFIIB)
- TAF60 (Taf60p)
- TBP1 (TATA-binding protein)
- TFA1 (transcription factor TFIIE subunit)

Further genes annotated to more specific terms (2):
CD36_03160, GCN5
